Organism: Homo sapiens
Source: miEAA, miRTarBase mature

microRNAs (14):
hsa-miR-106b-5p hsa-miR-17-5p hsa-miR-19b-3p hsa-miR-20a-5p hsa-miR-20b-5p hsa-miR-25-3p hsa-miR-30a-5p hsa-miR-30b-5p hsa-miR-30c-5p hsa-miR-30d-5p hsa-miR-30e-5p hsa-miR-34a-5p hsa-miR-519d-3p hsa-miR-93-5p

microRNA set: SLC4A7
